Ehlers-Danlos syndrome dermatosparaxis type
Xenopus laevis, Alliance of Genome Resources disease annotations

An Ehlers-Danlos syndrome that is characterized by severe skin fragility, sagging, redundant skin and that has material basis in mutation in the gene encoding the procollagen protease ADAMTS2 on chromosome 5q35.

Identifier: DOID:0080733
Synonyms: ADAMTS2-RELATED CONDITION; dermatosparaxis; EDS7C; EDS VIIC; Ehlers-Danlos syndrome type VII, autosomal recessive
Parent terms: is a autosomal recessive disease; is a Ehlers-Danlos Syndrome Type 7
Evidence codes: IEA electronic annotation

Associated genes (2):
- adamts2.L (ADAM metallopeptidase with thrombospondin type 1 motif 2 L homeolog): implicated via orthology, IEA based on ADAMTS2 (Hsa)
- adamts2.S (ADAM metallopeptidase with thrombospondin type 1 motif 2 S homeolog): implicated via orthology, IEA based on ADAMTS2 (Hsa)
